Organism: Schizosaccharomyces pombe
Source: Gene Ontology annotations
Aspect: molecular function
Evidence codes: IBA biological aspect of ancestor; NAS non-traceable author statement; TAS traceable author statement

Genes annotated directly (7):
- sec24 (coincidence detector Sec24/Sfb2 subunit): enables, TAS PMID:27855785
- bch1 (ChAPs family protein): enables, TAS (has input bch1) PMID:34349749
- vps29 (retromer complex subunit Vps29): contributes to, IBA
- cfr1 (CHS5-like protein Cfr1): enables, TAS (has input bch1) PMID:16855022
- cog3 (COG complex subunit Cog3): enables, IBA
- gpp74 (VPS74p family protein): enables, IBA
- vps35 (retromer complex subunit Vps35): contributes to, IBA

Complexes and other annotated entities (2):
- Adaptor complex AP-3: enables, NAS PMID:14745133
- Adaptor complex AP-2: enables, NAS PMID:26749213

Further genes annotated to more specific terms (12):
apl1 apl2 apl3 apl4 apl5 apl6 apm1 apm3 apm4 aps2 aps3 vas2

GO term: cargo adaptor activity
Binding directly to the structural scaffolding elements of a vesicle coat (such as clathrin or COPII), and bridging the membrane, cargo receptor, and membrane deformation machinery.
Identifier: GO:0140312
Parent terms: is a protein-macromolecule adaptor activity
Child terms with annotated genes: clathrin-cargo adaptor activity (12)
